Organism: Bos taurus
Source: Gene Ontology annotations
Aspect: biological process
Evidence codes: IEA electronic annotation

Genes annotated directly (1):
- VPS35 (VPS35 retromer complex component): involved in, IEA

Further genes annotated to more specific terms (6):
ERBIN, GRIP2, LRRC7, NSG1, RAB11A, SCRIB

GO term: neurotransmitter receptor transport, endosome to plasma membrane
The directed movement of neurotransmitter receptor from the endosome to the plasma membrane in transport vesicles.
Identifier: GO:0099639
Parent terms: is a neurotransmitter receptor transport to plasma membrane; is a endosome to plasma membrane protein transport
Child terms with annotated genes: neurotransmitter receptor transport, endosome to postsynaptic membrane (6)
